Curated Gene Ontology annotations of one organism
Evidence codes: IPI physical interaction

protein binding (molecular function, GO:0005515)
- P (Protein P): enables, IPI with UniProtKB:P14625 PMID:11958450

Organism: Hepatitis B virus ad/Japan/S-179/1988
